Organism: Saccharomyces cerevisiae S288C
Source: Alliance of Genome Resources disease annotations
Evidence codes: IEA electronic annotation

Associated genes (11):
- GAT1 (Gat1p): marker via orthology, IEA based on Gata3 (Rno)
- PTP1 (tyrosine protein phosphatase PTP1): implicated via orthology, IEA based on PTPRD (Hsa)
- CAR1 (arginase): implicated via orthology, IEA based on ARG1 (Hsa), ARG2 (Hsa)
- CTS2 (putative chitinase): implicated via orthology, IEA based on CHIT1 (Hsa)
- GCY1 (glycerol 2-dehydrogenase (NADP(+)) GCY1): implicated via orthology, IEA based on Akr1b1 (Rno)
- URA1 (dihydroorotate dehydrogenase): implicated via orthology, IEA based on Dhodh (Rno)
- PTP3 (tyrosine protein phosphatase PTP3): implicated via orthology, IEA based on PTPRD (Hsa)
- ARA1 (D-arabinose 1-dehydrogenase (NAD(P)(+)) ARA1): implicated via orthology, IEA based on Akr1b1 (Rno)
- RAD4 (Rad4p): implicated via orthology, IEA based on XPC (Hsa)
- YPR1 (trifunctional aldehyde reductase/carbonyl reductase (NADPH)/glucose 1-dehydrogenase (NADP(+)) YPR1): implicated via orthology, IEA based on Akr1b1 (Rno)
- GZF3 (Gzf3p): marker via orthology, IEA based on Gata3 (Rno)

Further genes annotated to more specific terms (49):
- PLC1 (phosphatidylinositol phospholipase C)
- UTP21 (rRNA-processing protein UTP21)
- PLB2 (lysophospholipase)
- HMG2 (hydroxymethylglutaryl-CoA reductase (NADPH) HMG2)
- HMX1 (Hmx1p)
- PLB3 (lysophospholipase)
- CAT2 (carnitine O-acetyltransferase CAT2)
- CPR3 (peptidylprolyl isomerase CPR3)
- STI1 (Hsp90 cochaperone STI1)
- SOD2 (superoxide dismutase SOD2)
- MET12 (methylenetetrahydrofolate reductase (NAD(P)H) MET12)
- SSA2 (Hsp70 family chaperone SSA2)
- AAH1 (adenine deaminase)
- SLX1 (endonuclease)
- FAA4 (long-chain fatty acid-CoA ligase FAA4)
- IKI3 (Elongator subunit IKI3)
- PEP4 (proteinase A)
- ORM1 (sphingolipid homeostasis protein ORM1)
- LAP2 (bifunctional aminopeptidase/epoxide hydrolase)
- NSG1 (Nsg1p)
- MRS6 (GTPase-activating protein MRS6)
- YVC1 (Yvc1p)
- HSL7 (protein arginine N-methyltransferase)
- CTA1 (catalase A)
- PDE2 (3',5'-cyclic-nucleotide phosphodiesterase PDE2)
- GTT2 (glutathione transferase GTT2)
- ESS1 (peptidylprolyl isomerase ESS1)
- STE6 (ATP-binding cassette a-factor transporter STE6)
- CPR1 (peptidylprolyl isomerase CPR1)
- ORM2 (sphingolipid homeostasis protein ORM2)
- RAD10 (DNA repair protein RAD10)
- SSA1 (Hsp70 family ATPase SSA1)
- PLB1 (lysophospholipase)
- CTT1 (catalase T)
- FAA1 (long-chain fatty acid-CoA ligase FAA1)
- NSG2 (Nsg2p)
- SSA4 (Hsp70 family chaperone SSA4)
- HMG1 (hydroxymethylglutaryl-CoA reductase (NADPH) HMG1)
- SPO1 (putative carboxylic ester hydrolase)
- STE13 (Ste13p)
- SSA3 (Hsp70 family ATPase SSA3)
- RPD3 (histone deacetylase RPD3)
- MET13 (methylenetetrahydrofolate reductase (NAD(P)H) MET13)
- SFA1 (bifunctional alcohol dehydrogenase/S-(hydroxymethyl)glutathione dehydrogenase)
- PTC4 (type 2C protein phosphatase PTC4)
- FAA3 (long-chain fatty acid-CoA ligase FAA3)
- PER1 (Per1p)
- RHO1 (Rho family GTPase RHO1)
- HMT1 (protein-arginine omega-N methyltransferase HMT1)

Disease: allergic disease
An immune system disease that is an exaggerated immune response to allergens, such as insect venom, dust mites, pollen, pet dander, drugs or some foods.
Identifier: DOID:1205
Synonyms: allergic hypersensitivity disease; allergic reaction; allergic reactions; allergies; allergy; atopy
Parent terms: is a immune system disease
Child terms with annotated genes: drug allergy (5); extrinsic asthma (7); pleural tuberculosis (1); aspergillosis (1); hypersensitivity reaction type III disease (1); Delayed Hypersensitivity (4); Immediate Hypersensitivity (54)
